solute:proton symporter activity
Candida tropicalis MYA-3404, Gene Ontology annotations

Enables the transfer of a solute or solutes from one side of a membrane to the other according to the reaction: solute(out) + H+(out) = solute(in) + H+(in).

Identifier: GO:0015295
Synonyms: solute:hydrogen symporter activity
Parent terms: is a proton transmembrane transporter activity; is a solute:monoatomic cation symporter activity
Child terms with annotated genes: carbohydrate:proton symporter activity (1); potassium:proton symporter activity (1); nucleoside:proton symporter activity (1)
Aspect: molecular function
Evidence codes: IEA electronic annotation

Genes annotated directly (1):
- HGT10 (glucose-inactivated glycerol proton symporter): enables, IEA

Further genes annotated to more specific terms (3):
CTRG_04098, HAK1, NUP
